Gene set: SYP
Species: Homo sapiens
Database: Enrichr library BioPlex 2017
Set type: proteins that physically interact with the named protein or belong to its complex
Resource: http://bioplex.hms.harvard.edu/

Genes (26):
- APBB1 (amyloid beta precursor protein binding family B member 1)
- ARL5B (ARF like GTPase 5B)
- ARV1 (ARV1 fatty acid homeostasis modulator)
- ATP9A (ATPase phospholipid transporting 9A)
- DGUOK (deoxyguanosine kinase)
- EXT1 (exostosin glycosyltransferase 1)
- GK (glycerol kinase)
- KDELR3 (KDEL endoplasmic reticulum protein retention receptor 3)
- MBOAT7 (membrane bound acylglycerophosphatidylinositol O-acyltransferase MBOAT7)
- MRS2 (magnesium transporter MRS2)
- NUFIP1 (nuclear FMR1 interacting protein 1)
- PTS (6-pyruvoyltetrahydropterin synthase)
- RNASEL (ribonuclease L)
- SFXN3 (sideroflexin 3)
- SGPP1 (sphingosine-1-phosphate phosphatase 1)
- SLC20A2 (solute carrier family 20 member 2)
- SLC25A16 (solute carrier family 25 member 16)
- SLC25A23 (solute carrier family 25 member 23)
- SLC35B2 (solute carrier family 35 member B2)
- SLC38A10 (solute carrier family 38 member 10)
- SPAG9 (sperm associated antigen 9)
- TMEM164 (transmembrane protein 164)
- TMEM183A (transmembrane protein 183A)
- TMEM186 (transmembrane protein 186)
- TMEM87A (transmembrane protein 87A)
- TMTC4 (transmembrane O-mannosyltransferase targeting cadherins 4)
